XIRP2-AS1
Homo sapiens, Enrichr library lncHUB lncRNA Co-Expression

Set type: genes whose expression correlates most with the named gene across public RNA-seq samples
Resource: https://amp.pharm.mssm.edu/lnchub/

Genes (100):
ABCB5, ALX1, ANXA5, AP1S2, ASB11, BBS5, BMX, BTN2A2, C10orf90, C5orf22, CA14, CABLES1, CAPN3, CCDC50, CDK2, CEP295NL, CHL1, CLCN7, CRTAP, DOCK7, EDNRB, ETV5, EXTL1, FARP2, FBXO7,
FCRLA, FMN1, GJA3, GNPTAB, GPR137B, GYG2, GYPC, HMCN1, HPS4, HPS5, IFT81, IGSF11, IL12RB2, IRF4, LHFPL2, LRPAP1, LRRN4CL, MAGEC2, MFGE8, MICAL3, MIMS1, MITF, MLANA, MOK, MYEF2,
MYO10, NANOS1, NRP2, NSG1, OSTM1, P2RX7, PACSIN2, PAX3, PHACTR1, PIGF, PLOD3, PLXNC1, PMEL, POLR3G, PPT2, PPT2-EGFL8, PRAME, PRKG2, PRMT2, RENBP, RGS20, RHOQ, ROPN1, ROPN1B, S100B,
SDCBP, SERPINE2, SGCD, SH3TC2, SHC4, SLC24A5, SLC35B2, SNCA, SORT1, SOX10, ST3GAL6, STK10, STX7, TBC1D7, TGFBRAP1, TMEM229B, TPP1, TRIB2, TRIM51, TRIM51G, WDFY1, ZC3H13, ZNF106, ZNF280A, ZNF280B
